regulation of response to osmotic stress
Canis lupus familiaris, Gene Ontology annotations

Any process that modulates the rate or extent of the response to osmotic stress.

Identifier: GO:0047484
Parent terms: is a regulation of response to stress
Regulates: regulates response to osmotic stress
Child terms with annotated genes: regulation of cellular response to osmotic stress (6); regulation of response to salt stress (3)
Aspect: biological process
Evidence codes: IEA electronic annotation

Genes annotated directly (1):
- MLC1 (modulator of VRAC current 1): involved in, IEA

Further genes annotated to more specific terms (6):
- SLC25A23 (solute carrier family 25 member 23)
- MICU1 (mitochondrial calcium uptake 1)
- CLN3 (CLN3 lysosomal/endosomal transmembrane protein, battenin)
- ARHGEF2 (Rho/Rac guanine nucleotide exchange factor 2)
- LETM1 (leucine zipper and EF-hand containing transmembrane protein 1)
- PTGER2 (prostaglandin E receptor 2)
